Set: Abnormal Auditory Brainstem Response (MP:0004738)
Species: Mus musculus
Database: Enrichr library KOMP2 Mouse Phenotypes 2022
Set type: genes associated with a phenotype
Resource: https://www.mousephenotype.org/

Genes (309):
Gpr108, Kif13a, Nedd4l, Nin, Ptgs1, Camsap3, Fam53b, Dnmbp, Ppox, Acad11, Pcnx4, Myo1d, Zbtb16, Dpp8, Gtf2h3, Plag1, U2af2, Cep85l, Ect2, Stradb, Tle4, Adgrv1, Krtcap2, Rest, Spata31f3,
Btbd8, Ccdc92, Mical3, Fads3, Mcidas, Scmh1, Cdc37l1, Osbpl8, Aldoc, Rcor3, Lcorl, Syncrip, Clptm1l, Cabp1, Col9a2, Klk5, Wdfy1, Jakmip2, Relch, Kcne1, Mkrn2, Cabp2, Lsm14a, Mphosph8, Usp43,
Ckb, Klc2, Arhgap21, Setd5, Rfxap, Myo6, Rap1gap2, Dok7, Ahrr, Arb2a, Tbl1xr1, Gga1, Otoa, Cimip2b, Clpp, Clrn2, Ccdc166, Gzf1, Usp30, Kif5a, Efcab7, Hars2, Wdr45, Anxa1, Clec3a,
Rasgrp3, Phf6, Adamts15, Vti1a, Dzip1l, Unkl, Mgrn1, Prmt9, Sap30, Agxt2, Dnajc14, Hnf4g, Ghrhr, Myh1, Bod1, Clrn1, Pcdhb9, Dyrk1b, Eif4b, Trappc11, Phf3, Sox14, Tmem131l, Fbxo33, Ensa,
Cimap1d, Txndc11, Blvrb, Eef1b2, Rab39b, Topors, Cdc50b, Dlec1, Gjb3, Pip4k2c, Marveld2, Hmgcs1, Ankrd24, Ptafr, Eif1b, Il1r2, Prss36, Mreg, Hipk3, Dctd, Tmem108, Pjvk, Ptchd1, Myo3a, Ypel3,
Hmx2, Hsfy2, Nrp1, Slc38a12, Elmo3, Snx29, Prdm5, Padi3, Stxbp1, Tmprss2, Zmat4, Espnl, Heca, Sun1, Zdhhc11, Ppp2r5e, Srd5a3, Trim37, Atp8b1, Slc4a10, Ppia, Bicd1, Dbnl, Fer, Bap1,
Lsm1, Btbd7, Avpi1, Csnk1g2, Efhb, Hirip3, Mettl5, Iqgap2, Ppp1r14a, Usp53, Slc20a2, Il10ra, Tnfrsf11b, Clec16a, Plin4, Oxsm, Mag, Rnf10, Nptn, Igsf9b, Med28, Ahsg, Mpdz, Gas2l2, Tesk2,
Plscr5, Plod3, Gpr152, Triobp, Thoc3, Ddx31, Slc17a8, Rell1, Zc3h7a, U2af1, Csnk1g3, Aspn, Nlk, Nek2, Fbxo24, Fam120a, Atg4b, Aak1, Arv1, Nr2f1, Tmtc4, Ppp6c, Fuca1, Dnase1, Slc7a11,
Satb1, Ccn5, Ube2w, Trim35, Rnf123, Pcp4l1, Duoxa2, Tmem145, Grxcr1, Epn3, Rtn4, Herc1, Dnajc17, Rab10, Smarcc2, Atg2b, Mllt10, Dnajc16, Ankrd11, Ist1, Klhdc7b, Ttll8, Spred1, Atad2b, Usp39,
Tasor, Agap1, Cyp17a1, Minar2, C2cd2l, Arg2, Ldhal6b, Actl6b, Rpain, Erlec1, Pax5, Anapc7, Cstb, Ube2g1, Med10, Cep250, Mecom, Rrbp1, Asic3, Stk38, Xpnpep3, Bzw1, Tmco6, Prrc2c, Tmem177,
Selenok, Myo18b, Med25, Frs2, Hoxa2, Nacc1, Trim39, Col9a3, Stim2, Tox, Tent4a, Scamp2, Elmod1, Adrb2, Dnajb14, Cd27, Atp2b1, Tprn, Maz, Golph3, Pcyox1l, Dennd6b, Otog, Eef1d, Brd2,
Rab11b, Tg, Otogl, Homer2, Cdca5, Hsd17b4, Fbxl15, Casp14, Rab11fip3, Ccdc117, Gipc3, Trim69, Trpm3, Haus4, Afap1l2, Plcb4, Btbd10, Serinc3, Pacsin2, Slc5a5, Dpp4, Tmem51, Baiap2l2, Adipor1, Fbxl8,
Fbxo41, Ddi2, Gata2, Secisbp2l, Ccdc88c, Cbln3, Gp6, Cib2, Hcn1
